Organism: Rattus norvegicus
Source: miRDB v6.0
Method: targets predicted by MirTarget, scored from 50 to 100; a score above 80 is most likely real

Predicted targets, score 80 to 90 (72):
9030612E09Rikl, Adcy6, Add3, Adgrl2, Anxa11, Ap3s1, Aqp5, Arf2, Arhgef3, Bsdc1, Cacnb4, Camsap2, Cav1, Celsr2, Dock1, Eif3j, Evi5, Fhl1, Foxk2, Foxo4, Gabrb1, Galnt2, Gap43, Gpc3, Gulp1,
Irs1, Itpr2, Klhl4, L1cam, Lrat, Luzp1, Map2k3, Mitf, Morf4l1, Morf4l2, Nova1, Ogt, Oxsr1, Pbx2, Pc, Pdgfra, Pdzd8, Phyhipl, Plekhm1, Pou2f3, Ppef2, Ppp4r2, Ppp4r3a, Prr3, Prrt3,
Ptp4a1, Rab27a, Rad23b, Rarg, Sez6l2, Slain2, Slc18a3, Slc25a1, Slc35a1, Slf2, Slx1b, Sort1, St7, St8sia3, Stag1, Tbl1x, Tfpi2, Tox, Ube2g1, Zfp609, Zhx1, Zic2

Predicted targets, score 90 to 100 (67):
Ahr, Alk, Ankib1, Ankrd27, Arpc5l, B4galnt1, Casp2, Chst1, Cnn3, Cnnm3, Cyrib, Dgkb, Ebf3, Eif4ebp2, Elavl4, Ezr, Farp1, Foxo1, Foxq1, Frs2, Gcnt1, Gpr22, Grhl2, Has2, Hbegf,
Hook3, Jmjd1c, Klhl7, Map2k1, Map3k3, Meox2, Mtor, Mtss1, Nexmif, Nmur2, Nus1, Phf20l1, Plod2, Plppr4, Prtg, Rab23, Rnf139, Serpinb2, Sh3bp5, Sh3kbp1, Slc12a6, Slc39a1, Slc6a9, Spast, Spen,
Tac1, Tc2n, Tcf7l2, Tgfbr1, Tmem170b, Tns3, Tsku, Ttyh3, Tut4, Unc13c, Vamp3, Vangl2, Xkr4, Yipf4, Zfand5, Zfp36l1, Zfp496

Transcript models since retired from RefSeq, score 80 or more (3):
- NM_001108213
- NM_001134361
- NM_001109554

microRNA: rno-miR-96-5p
